Scc2-Scc4 cohesin loading complex
Candida albicans SC5314, Gene Ontology annotations

A eukaryotically conserved heterodimeric protein complex (comprising adherin and the chromatid cohesion factor MAU2/Scc4/Ssl3) required for the loading of a cohesin, complex onto DNA.

Identifier: GO:0090694
Synonyms: Mis4-Ssl3 cohesin loading complex
Parent terms: is a SMC loading complex
Aspect: cellular component
Evidence codes: IBA biological aspect of ancestor

Genes annotated directly (1):
- CAALFM_C407220CA (cohesin-loading factor complex subunit): part of, IBA
